Organism: Saccharomyces cerevisiae S288C
Source: Saccharomyces Genome Database phenotype annotations

Genes whose perturbation gives this phenotype (66):
- RIM1 (Rim1p): null, systematic mutation set PMID:19004804
- SSN8 (cyclin-dependent protein serine/threonine kinase regulator SSN8): null, systematic mutation set PMID:19004804
- DAL3 (ureidoglycolate hydrolase): null, systematic mutation set PMID:19004804
- PSO2 (DNA cross-link repair protein PSO2): null, systematic mutation set PMID:19004804
- MUM2 (Mum2p): null, systematic mutation set PMID:19004804
- BMH2 (14-3-3 family protein BMH2): null, classical genetics PMID:18496816
- SSM4 (E3 ubiquitin-protein ligase SSM4): null, systematic mutation set PMID:19004804
- REV1 (deoxycytidyl transferase): null, classical genetics PMID:18496816
- MRH1 (Mrh1p): null, systematic mutation set PMID:19004804
- HRK1 (putative serine/threonine protein kinase HRK1): null, systematic mutation set PMID:19004804
- ARC18 (Arc18p): null, systematic mutation set PMID:19004804
- LYS14 (Lys14p): null, systematic mutation set PMID:19004804
- RAD28 (Rad28p): null, systematic mutation set PMID:19004804
- WAR1 (War1p): null, systematic mutation set PMID:19004804
- CNM1 (Cnm1p): null, systematic mutation set PMID:19004804
- YNL276C: null, systematic mutation set PMID:19004804
- ASI3 (putative ubiquitin-protein ligase ASI3): null, systematic mutation set PMID:19004804
- YOR268C (uncharacterized protein): null, systematic mutation set PMID:19004804
- YJL007C (uncharacterized protein): null, systematic mutation set PMID:19004804
- HMG1 (hydroxymethylglutaryl-CoA reductase (NADPH) HMG1): null, systematic mutation set PMID:19004804
- CYS3 (cystathionine gamma-lyase CYS3): null, systematic mutation set PMID:19004804
- TAT1 (amino acid transporter TAT1): null, systematic mutation set PMID:19004804
- GRE2 (methylglyoxal reductase (NADPH-dependent) GRE2): null, systematic mutation set PMID:19004804
- REC107 (Rec107p): null, systematic mutation set PMID:19004804
- MMT2 (Mmt2p): null, systematic mutation set PMID:19004804
- HHT2 (histone H3): null, systematic mutation set PMID:19004804
- YOR364W: null, systematic mutation set PMID:19004804
- YDR042C (uncharacterized protein): null, systematic mutation set PMID:19004804
- AAH1 (adenine deaminase): null, systematic mutation set PMID:19004804
- YMR135W-A: null, systematic mutation set PMID:19004804
- APQ13 (Apq13p): null, systematic mutation set PMID:19004804
- PAA1 (polyamine acetyltransferase): null, systematic mutation set PMID:19004804
- CSG2 (mannosylinositol phosphorylceramide synthase regulatory subunit): null, systematic mutation set PMID:19004804
- PDX3 (pyridoxamine-phosphate oxidase PDX3): null, systematic mutation set PMID:19004804
- TDH2 (glyceraldehyde-3-phosphate dehydrogenase (phosphorylating) TDH2): null, systematic mutation set PMID:19004804
- BUD23 (18S rRNA (guanine1575-N7)-methyltransferase): null, systematic mutation set PMID:19004804
- HPF1 (mannoprotein): null, systematic mutation set PMID:19004804
- YJL064W: null, systematic mutation set PMID:19004804
- YBR071W (uncharacterized protein): null, systematic mutation set PMID:19004804
- YOR008C-A (uncharacterized protein): null, systematic mutation set PMID:19004804
- QDR3 (Qdr3p): null, systematic mutation set PMID:19004804
- ARO7 (chorismate mutase ARO7): null, systematic mutation set PMID:19004804
- YNL108C (uncharacterized protein): null, systematic mutation set PMID:19004804
- MIX14 (Mix14p): null, systematic mutation set PMID:19004804
- HPM1 (protein-histidine N-methyltransferase): null, systematic mutation set PMID:19004804
- NSI1 (Nsi1p): null, systematic mutation set PMID:19004804
- RAD30 (DNA-directed DNA polymerase eta): null, classical genetics PMID:18496816
- MDE1 (methylthioribulose 1-phosphate dehydratase MDE1): null, systematic mutation set PMID:19004804
- PST2 (flavodoxin-like fold family protein): null, systematic mutation set PMID:19004804
- YDR442W: null, systematic mutation set PMID:19004804
- SSN2 (Ssn2p): null, systematic mutation set PMID:19004804
- SAM2 (methionine adenosyltransferase SAM2): null, systematic mutation set PMID:19004804
- YIR043C (pseudo): null, systematic mutation set PMID:19004804
- SLM1 (phosphatidylinositol 4,5-bisphosphate-binding protein): null, systematic mutation set PMID:19004804
- MUP1 (Mup1p): null, systematic mutation set PMID:19004804
- YNL057W: null, systematic mutation set PMID:19004804
- SAM1 (methionine adenosyltransferase SAM1): null, systematic mutation set PMID:19004804
- BSD2 (Bsd2p): null, systematic mutation set PMID:19004804
- SUL1 (sulfate permease): null, systematic mutation set PMID:19004804
- MRC1 (chromatin-modulating protein MRC1): null, classical genetics PMID:18496816
- CGR1 (Cgr1p): null, systematic mutation set PMID:19004804
- UBP14 (ubiquitin-specific protease UBP14): null, systematic mutation set PMID:19004804
- ARE1 (sterol acyltransferase): null, systematic mutation set PMID:19004804
- TAH1 (Tah1p): null, systematic mutation set PMID:19004804
- SOH1 (mediator complex subunit SOH1): null, systematic mutation set PMID:19004804
- TPO4 (Tpo4p): null, systematic mutation set PMID:19004804

Phenotype: resistance to chemicals: increased (selenomethionine)
Parent terms: is a resistance to chemicals: increased
